Organism: Homo sapiens
Source: Enrichr library Rummagene signatures
Set type: gene sets mined from supplementary tables of open-access papers
Resource: https://rummagene.com/

Labelled down (41):
- JUN (Jun proto-oncogene, AP-1 transcription factor subunit)
- LBH (LBH regulator of Wnt signaling pathway)
- LMNA (lamin A/C)
- MTA2 (metastasis associated 1 family member 2)
- MYBBP1A (MYB binding protein 1a)
- OTUD7B (OTU deubiquitinase 7B)
- PATZ1 (POZ/BTB and AT hook containing zinc finger 1)
- PRKD2 (protein kinase D2)
- PTK2B (protein tyrosine kinase 2 beta)
- PTPN22 (protein tyrosine phosphatase non-receptor type 22)
- RAF1 (Raf-1 proto-oncogene, serine/threonine kinase)
- RBPJ (recombination signal binding protein for immunoglobulin kappa J region)
- RTF1 (RTF1 homolog, Paf1/RNA polymerase II complex component)
- RUVBL2 (RuvB like AAA ATPase 2)
- S1PR1 (sphingosine-1-phosphate receptor 1)
- SAV1 (salvador family WW domain containing protein 1)
- SFPQ (splicing factor proline and glutamine rich)
- SIRT7 (sirtuin 7)
- SLC9A1 (solute carrier family 9 member A1)
- SMAD6 (SMAD family member 6)
- SMARCB1 (SWI/SNF related BAF chromatin remodeling complex subunit B1)
- SMO (smoothened, frizzled class receptor)
- SMYD3 (SET and MYND domain containing 3)
- SPRED2 (sprouty related EVH1 domain containing 2)
- SRCAP (Snf2 related CREBBP activator protein)
- STAT1 (signal transducer and activator of transcription 1)
- STRAP (serine/threonine kinase receptor associated protein)
- SUB1 (SUB1 regulator of transcription)
- SUPT5H (SPT5 homolog, DSIF elongation factor subunit)
- TAF6 (TATA-box binding protein associated factor 6)
- TAF8 (TATA-box binding protein associated factor 8)
- TFPT (TCF3 fusion partner)
- TGIF2 (TGFB induced factor homeobox 2)
- TICAM1 (TIR domain containing adaptor molecule 1)
- TRAF7 (TNF receptor associated factor 7)
- TRIM38 (tripartite motif containing 38)
- USP16 (ubiquitin specific peptidase 16)
- WDR5 (WD repeat domain 5)
- ZNF524 (zinc finger protein 524)
- ZNF710 (zinc finger protein 710)
- ZNF768 (zinc finger protein 768)

Gene list: PMC6547541-13059 2019 1713 MOESM2 ESM.xlsx-PageRank DN-Unnamed 76
Study: PMC6547541
